Organism: Homo sapiens
Source: RegNetwork

Targets (5):
MED19 MED22 MED30 MED8 MED9

Regulator: MED27 (mediator complex subunit 27)
